TTC-642
Homo sapiens, Enrichr library DepMap CRISPR GeneDependency CellLines 2023

Set type: genes whose CRISPR knockout reduces the fitness of a cancer cell line
Resource: https://depmap.org/

Genes (545):
MRPS31, PRKRIP1, AFAP1L1, RIPK4, NDE1, UMPS, RASL10A, COMMD8, PRMT2, WDR44, PIGH, SLC25A28, LARP6, LSS, EEF1AKMT2, COIL, MEAF6, NOS1AP, RTKN2, LRFN3, COX6C, NAA38, NHERF1, CCDC137, H2AC25,
FOXO3, ITGA6, CERCAM, MVB12A, ANXA13, HCFC1R1, COL9A3, SLC35G3, SPNS1, NDUFA8, KRTAP19-3, OR4K1, CENPF, DSTYK, KIFC2, METTL25, DOLK, P3H4, SIGLEC11, ANKRD65, SEPSECS, ASB6, ENPP7, GZMM, H3C10,
NAF1, MBNL1, FASTKD5, SLC3A2, CTXN1, DSTN, CTRB2, MED19, HUS1, CYP27B1, MIX23, ZMYM3, DIAPH3, PRRC2C, CDCA3, IRS1, PAEP, XYLT2, MRPS9, DAXX, ACD, C1QTNF1, IWS1, RSPH6A, ERLIN2,
H3-3B, SGPP1, PRRC2A, OGA, PPL, GPR35, JUNB, CACYBP, IMPDH2, MRPS25, LANCL3, HNRNPA2B1, MGAT2, CIP2A, PPP1R3E, ATP5ME, HOXC10, LLPH, ZFC3H1, GMNN, HES3, UNC45A, CRACR2B, PSTK, NAMPT,
SETDB1, IGLON5, ATP5PF, H2AC7, KCNC4, NDUFB8, PDCD5, IDH3A, IRS2, MC1R, NR0B2, ATP23, CLK2, GTF3C6, LRFN4, STAG2, EIF3L, MAIP1, IER5L, H3C1, HNRNPA0, EPOP, KEAP1, ERRFI1, MRPL28,
CIRSR, PGAM5, PSPC1, KDM8, ZNF839, ELOA, KNTC1, ACSL3, CENPP, STRN3, PTBP1, CARNS1, TRIM61, EXOC4, WARS2, SRRM2, MDM2, TMEM177, RPS6KA4, RPL41, COQ2, RNF168, UVSSA, ATG16L2, VCPKMT,
SFTPB, PSMG1, C17orf58, ARL6IP6, FAM229A, RSPH9, ATP1B3, ZC3HC1, CS, H1-2, HMGN1, TPM4, PDS5A, CDC42EP5, QRICH1, PTGES2, JMJD6, TLCD1, CALML6, DUSP22, PARS2, WDR48, PCM1, PDCD6IP, MATN1,
COX6B1, REX1BD, EIF4H, DNAJB13, ZNF174, KLF14, NFATC2IP, RHOF, METTL17, ESRRA, PPA2, KIF2C, VPS37C, BID, KRT33A, ZNF622, KLF16, YWHAG, FANCA, RND2, GOLGA6D, CYB561D1, COMMD5, H4C3, GAD1,
CSH2, VCF2, NME2, FANCF, SHLD2, CDH15, MARCHF5, NFE2L3, UBR5, GTSF1, POFUT4, PGBDF, AGRN, CIDEB, SDHAF1, YPEL1, YJEFN3, DPY19L2, QKI, TGFB3, KIF1B, NAA40, MXRA7, XKR7, CTDSP1,
NDUFV3, POLQ, TADA1, CIMIP2A, LGALS9B, PHF12, UBE2A, E2F3, PLEKHN1, TRIM9, UQCRQ, FAM131C, MYBPC1, DSCC1, ARL4D, GATAD2A, PABIR1, GAS1, GNL1, USP17L13, SELENON, METTL1, TAF6L, UBE2S, RSRC2,
FAAP100, FOXO3B, EXTL1, SCYL1, REXO2, PCDHB2, TOR1AIP2, ISYNA1, USP15, ASCC3, TMEM214, ZNF692, POLG, USP18, MYBPHL, PLEKHM1, SRD5A3, SAMD15, LSM12, RHOD, SYT11, FAM174C, SPICE1, NPEPPS, UBE2J2,
DBNDD1, NOCT, TXNRD1, GOLGA8M, SCARB1, FBLIM1, PDCD2L, EEFSEC, OR4D2, TCEANC2, PYURF, UCHL5, METTL23, OGFR, FRG1, UBE3D, CNOT2, LENG1, BICRA, COX18, GJB3, DMRTA1, RRAGC, ARMC6, CHTF18,
NXT1, RPRML, GSX1, TEF, UBE2O, PBX2, CORO6, FANCE, PARL, PRRX1, DAP, IRAK1BP1, MZT2A, UBAP2L, GLRX5, POGZ, UBA5, MAST4, VWC2, CITED4, TSFM, HDAC7, HSPB9, SMARCA4, LDB1,
STRIP1, DDN, LAMTOR4, RFWD3, RHOT1, DNAJA1, CNOT9, SLC31A1, LIMD2, CABLES2, NUDT8, CNIH4, TADA2A, DROSHA, DYRK1B, ERCC4, ATP5MG, CENPX, NAGLU, RHPN1, KLHDC8A, ANKRD52, ARPC5, E2F1, CA5A,
ZEB2, RHBDF1, RGP1, DDX1, PIN4, MPND, NUDT17, RMND1, PLA2G4D, NDUFB4, FERMT2, ARSA, HSPA6, EDC4, SLC39A10, SLC25A22, SELENOH, POLR1G, POLE3, TAX1BP3, C2orf68, NT5C, TNKS, STAC3, PSME3,
NUTM2A, PTK6, PGAP6, ZFP36L2, BARD1, ATXN2, REM1, ZNF143, MEX3A, CAPN1, XTBD1, ZNF217, ACHE, HSF1, TMX2, FOS, SMARCD1, PAGR1, ZZEF1, EMC1, TUBG2, BLTP2, HSD17B10, PTTG1, SLC25A41,
B4GALNT2, RRAGA, ATF6B, MARCHF9, WDR83OS, AJM1, DUSP3, APOC1, SRR, MRPL14, NDUFB5, TMEM44, MRPL17, SINHCAF, PPIH, MOK, HORMAD1, TCERG1, CTSK, NFIB, SCG5, DMRTB1, MBTD1, BCS1L, POLE4,
KRTAP10-9, TEX101, KLF6, ASCL4, SMIM3, RMI2, GCN1, STX10, PRUNE1, MICOS10, TMEM178A, MEMO1, MCMBP, TWF1, PDCL, PNKP, CPNE5, LENG8, AUNIP, CEP131, PALB2, SPMIP6, RANBP3, APTX, PPM1G,
NASP, BIRC2, TEDC2, QPCT, FAAP20, OVCA2, DAZAP1, ADNP, HNRNPR, CHD1, MLX, CHTOP, ADAMTS4, DCAF15, SCAND1, SPAG5, HSD11B1L, EP300, HAP1, RPUSD3, KRTAP10-1, SLC4A5, PHOX2B, STARD9, TMEM165,
RSAD1, KIF18B, TRIP12, SSX5, CD37, SMIM7, SH3BP5L, CHRNG, LTB4R2, MYBL2, H2AC8, JUND, MRPS28, NAALADL1, CATSPER1, PRAM1, PDE12, SLC4A1AP, GPR137, GLI1, TRIM46, HSBP1, PPM1D, KRTCAP2, MANF,
C1orf56, TOX4, FAM185A, TADA3, COPS9, ARID5A, C22orf39, TEFM, FAR2, BRCA1, RAD54L2, SETD5, STRN4, FANCM, ASCL5, SRSF5, RCC1L, C16orf95, ARMC10, H2BC18, LRRC45, COMMD6, SLC25A10, CCDC12, LIFR,
EDIL3, MRPS18B, SLC35C1, MRPS30, UBE2Z, LCN10, NFKBIE, SUCLG1, C2orf69, TSEN34, COX11, TMSB10, SGCA, BRK1, MRPL24, ZNF317, ZDHHC18, BCAP31, FOXS1, WDR76
